TAAR9 (Homo sapiens): relations recorded in curated interaction databases

TAAR9 interacts with SLC41A1 (IntAct/BioGRID) [PMID 32296183]; TRARG1 (BioGRID) [PMID 32296183].